microRNA set: RPL13
Species: Homo sapiens
Database: miEAA, NPInter mature

microRNAs (34):
- hsa-miR-548h-5p
- hsa-miR-362-3p
- hsa-miR-744-3p
- hsa-miR-548b-3p
- hsa-miR-451a
- hsa-miR-199a-3p
- hsa-miR-615-3p
- hsa-miR-548a-5p
- hsa-miR-548d-3p
- hsa-miR-506-3p
- hsa-miR-331-3p
- hsa-miR-548j-5p
- hsa-miR-212-3p
- hsa-miR-1537-3p
- hsa-miR-1269a
- hsa-miR-132-3p
- hsa-miR-520f-3p
- hsa-miR-511-5p
- hsa-miR-548c-3p
- hsa-miR-548w
- hsa-miR-296-3p
- hsa-miR-218-1-3p
- hsa-miR-134-5p
- hsa-miR-520h
- hsa-miR-559
- hsa-miR-135b-5p
- hsa-miR-455-3p
- hsa-miR-4323
- hsa-miR-6504-3p
- hsa-miR-760
- hsa-miR-329-3p
- hsa-miR-520g-3p
- hsa-miR-374a-3p
- hsa-miR-548i
